# SHARPIN

Organism: Homo sapiens
Source: Harmonizome dataset Pathway Commons Protein-Protein Interactions
Set type: interacting protein
Association: protein-protein associations from low-throughput or high-throughput protein-protein interaction data
Measurement: association by data aggregation

SHANK-associated RH domain interactor.  (NCBI Entrez Gene Database, 81858)

Genes (25):
- AURKB (aurora kinase B)
- CHUK (component of inhibitor of nuclear factor kappa B kinase complex)
- IKBKB (inhibitor of nuclear factor kappa B kinase subunit beta)
- IKBKG (inhibitor of nuclear factor kappa B kinase regulatory subunit gamma)
- IL1A (interleukin 1 alpha)
- ITGA1 (integrin subunit alpha 1)
- ITGA2 (integrin subunit alpha 2)
- ITGA5 (integrin subunit alpha 5)
- ITGB1 (integrin subunit beta 1)
- NFKBIA (NFKB inhibitor alpha)
- NOD2 (nucleotide binding oligomerization domain containing 2)
- PTEN (phosphatase and tensin homolog)
- RBCK1 (RANBP2-type and C3HC4-type zinc finger containing 1)
- RIPK1 (receptor interacting serine/threonine kinase 1)
- RNF31 (ring finger protein 31)
- RPS27A (ribosomal protein S27a)
- SHANK1 (SH3 and multiple ankyrin repeat domains 1)
- SHANK2 (SH3 and multiple ankyrin repeat domains 2)
- TNF (tumor necrosis factor)
- TNFAIP3 (TNF alpha induced protein 3)
- TNFRSF1A (TNF receptor superfamily member 1A)
- TRADD (TNFRSF1A associated via death domain)
- TRAF2 (TNF receptor associated factor 2)
- TXN2 (thioredoxin 2)
- UBC (ubiquitin C)

Link: http://www.ncbi.nlm.nih.gov/gene/81858
